Pathway: GnRH Signaling Pathway
Species: Homo sapiens
Database: SMPDB, Enrichment Map gene sets
Identifier: SMP0120949

Genes (38):
ACTN4, ADCY5, ATF4, CALM3, CAMK2A, CDC42, CGA, EGR1, ELK1, ERBB4, FSHB, GNA11, GNRH1, GNRHR, GRB2, HBEGF, HRAS, ITPR1, JUN, LHB, LRRC7, MAP2K1, MAP2K7, MAP3K1, MAPK1,
MAPK14, MAPK8, MMP14, MMP2, PLA2G4A, PLCB1, PLD1, PRKACA, PRKCA, PRKCB, RAF1, RASGRF1, SRC
